# topotecan

Organism: Homo sapiens
Source: DSigDB
Evidence: approved drug, ChEMBL activity

Targets (2):
- AKT1 (AKT serine/threonine kinase 1)
- TOP1 (DNA topoisomerase I)
